Organism: Homo sapiens
Source: miEAA, NPInter mature

microRNAs (39):
- hsa-miR-132-3p
- hsa-miR-524-3p
- hsa-miR-1283
- hsa-miR-1468-5p
- hsa-miR-4282
- hsa-miR-559
- hsa-miR-942-5p
- hsa-miR-27a-3p
- hsa-miR-324-3p
- hsa-miR-548c-3p
- hsa-miR-2117
- hsa-miR-520d-3p
- hsa-miR-548l
- hsa-miR-130b-3p
- hsa-miR-1248
- hsa-miR-889-3p
- hsa-miR-766-3p
- hsa-miR-553
- hsa-miR-204-5p
- hsa-miR-548h-5p
- hsa-miR-548j-5p
- hsa-miR-20a-3p
- hsa-miR-548i
- hsa-miR-548a-5p
- hsa-miR-144-3p
- hsa-miR-507
- hsa-miR-138-2-3p
- hsa-miR-129-2-3p
- hsa-miR-3158-3p
- hsa-miR-101-3p
- hsa-miR-302a-3p
- hsa-miR-770-5p
- hsa-miR-548k
- hsa-miR-548b-3p
- hsa-miR-548d-3p
- hsa-miR-548w
- hsa-miR-212-3p
- hsa-miR-3127-5p
- hsa-miR-410-3p

microRNA set: KIAA1586
